Organism: Homo sapiens
Source: miEAA, miRWalk GO mature

microRNAs (8):
hsa-miR-1-3p, hsa-miR-100-5p, hsa-miR-106b-5p, hsa-miR-1260b, hsa-miR-155-5p, hsa-miR-21-5p, hsa-miR-23b-3p, hsa-miR-26b-5p

microRNA set: GO0046950 cellular ketone body metabolic process
